# periventricular stratum of CbH

Organism: Mus musculus (genes given as human orthologs)
Source: Harmonizome dataset Allen Brain Atlas Adult Mouse Brain Tissue Gene Expression Profiles
Set type: tissue
Association: gene-tissue associations by differential expression of gene across tissues
Measurement: gene expression by in situ hybridization

High expression (1222):
NAA30, BANF1, VPS9D1, SIK2, SPACA9, TAF7L, IQGAP3, KCNK10, STMN2, PPP1R18, UNC13D, PSPC1, CD6, CIRSR, NFE2, ZNF12, XYLB, ASPH, TCF20, TMEM154, FOXP3, HOXC13, PDX1, CD37, LNX2,
ZMIZ1, H1-0, KCNC1, FNDC10, MNAT1, KRTAP13-2, SIKE1, TEX13A, RAD9A, CD300A, C6orf136, PARP6, TIGD5, A4GNT, KAT6A, GFM2, ZNF717, ZNF710, BHLHA9, MAX, ZNF219, KCNA10, SP110, CBLB, PLA2G2F,
ANKRD53, ZBTB44, NMNAT1, RIMS1, C20orf173, TMEM132A, SUSD6, SOWAHB, EXPH5, CCNI, TATDN2, RPGRIP1, PAGR1, SIX2, NUMB, GPBAR1, RAI2, CA4, STAP2, PITPNM1, MYOG, SRCAP, ZRANB1, RPS6KA1, PCED1A,
POLR3GL, SPHK2, PTPN21, COL18A1, ZNF687, IGLON5, PLCH2, FUNDC2, PPP1R10, SKI, WRAP53, TMEM91, WDR36, DNAJC12, SNAI1, PCDHGA8, GIT2, FNBP1, ARFGAP1, IBTK, SPATA31G1, C19orf67, FABP2, ADCK2, SH2D1B,
ARK2N, PSCA, BRD2, DNM3, PNPLA3, MMP25, PATL1, GID8, GPRC5C, PRX, EPPIN-WFDC6, GLIPR1L2, ATXN7L1, TAF1C, AHR, GFY, KIRREL3, CNKSR3, ISX, BRD10, WSCD2, DRC5, ANAPC11, TMEM174, PLAG1,
SMARCD2, SP7, FERRY3, DGKK, SELENON, MPZL1, RNF43, TBC1D22B, TBL1X, OR51B6, FOXA2, FOXH1, ELAVL3, NFIC, CFL1, ST8SIA6, RBM20, PCDHGA7, XCR1, FGF14, BRPF1, ZBTB46, GPR137C, ZIC2, ST3GAL2,
INSM1, VPS33A, PIWIL1, NFIA, HECTD4, PEX10, SLC16A11, SLC7A8, LALBA, ECHDC1, CHD8, SRGAP2, ANTXRL, INPP5B, NHERF1, MPP7, KY, RGL3, BRMS1, ANXA6, ACKR1, SPTB, KCNT1, VAX2, SEC14L2,
PROKR1, FCGR1A, PPP1R15B, TCOF1, MED12, NOBOX, ALG3, LURAP1, ST8SIA2, SLC25A16, SUZ12, MTCH2, DUSP5, HEY2, MESP2, RAD21, MUC6, ZFP36L1, ROBO3, UBL7, SERPINB9, GRIN2C, OTOG, TMC8, ZFP82,
CHD7, CCDC171, WNT3, VMAC, MYADM, CCNT2, GDNF, CLEC16A, SLC9A5, USP36, USP28, CNTFR, TMEM89, PRAG1, SAXO2, AVEN, DMRT2, SPRY4, NDUFB7, CHERP, GALR3, TBX10, MTUS1, CCDC33, NKAIN1,
PIEZO1, PLEKHG6, CD28, ANKRD52, NUMBL, PYCR1, VSIG4, POU5F1, BPIFB2, PCDHGA5, FKBP5, LRRTM3, AMER3, LRRC32, PELP1, COMMD7, ISY1-RAB43, TBX4, PTPRB, FRS2, RBMX, PRDM16, SAMD8, MMP24, ADPRHL1,
UPK2, MYBPC3, PLA2G2E, ECM2, DOT1L, PCGF2, ANKRD22, RASAL3, PCDHGB4, MORC2, MID1IP1, CRTC2, SMG1, PWWP2A, NUP188, HHEX, TMC5, ARHGAP33, EHD2, RAPGEF4, TMEM177, NFATC4, TRIL, ITCH, RIMS2,
MYOD1, IL2RB, MAN2A2, STXBP5L, RUNDC3B, CA7, AMELY, RUNX1T1, CXXC5, SH3GL1, SMOX, DPF3, SCYL2, JMJD1C, GSTM5, GSTM2, ARL11, RAB21, PSORS1C2, MS4A1, PXN, SNAI2, SYBU, CNOT3, DIDO1,
SMC3, CHN2, CNBP, PIM1, TTLL5, GATA4, GCM1, SEPTIN3, UNK, TOR3A, RPH3A, ETV1, DGKD, ARHGDIB, TMEM243, LY6G6C, TREH, TFF1, OR8I2, HIPK1, SERTAD2, MARCHF4, GALNT13, PHACTR3, DVL2,
UBASH3B, BTG1, AKT2, HOXD1, TMEM145, PRR29, WNK2, PHACTR4, SOS1, ANKRD40, SLC25A19, TMEM230, GRIK2, ADGRF2P, ATN1, KDM6A, SAP130, TMEM225, VASN, NAV2, SPOP, ZNF583, KIF16B, DMRTB1, ASIC1,
ECE1, CBLN3, RPP25L, TSNAXIP1, KCNJ9, PXK, INPP5E, HOXB9, TRIM29, CDC42EP1, PAN2, SH2B1, PCGF1, AADACL4, CADM3, RNF182, EMC10, CDKN1B, SPHKAP, PHF3, FMOD, LIN7A, RPRD2, IFFO1, ITFG2,
MEGF10, HEATR5B, TPST2, CELF4, SETD2, PRDM14, ZNF521, POLR1B, ELOVL4, H4C16, STK10, SLC9A3, TTF2, PCDHGA4, TNFSF12, PSEN2, GRM4, PMM2, ADAMTS4, PCDHGC3, RAB5C, CDK5R2, TXNDC2, COA5, CILK1,
HERPUD2, ATP2A3, PPP2R5B, PTPN22, CEP295NL, TLE3, SYNE1, CREB3L4, ODF2, PIGS, HOXC5, POGK, NCKAP5, NUP107, NREP, SHPRH, C15orf61, PGGT1B, RSPH6A, TRIM3, SHPK, FGF7, STK32B, AIFM3, TFAP2B,
PLPP6, ICMT, UBN2, ROBO4, TIPE2, PTPRR, NBR1, NEUROD1, ASTN2, TMEM41A, GRID2, ABCB10, AIG1, STK17B, PLA2G4D, PPM1B, TSPAN9, IL25, LRRC20, RNF19B, IL16, LOC100507656, HNRNPM, TJP2, FAM107A,
NUMA1, SLC35D4, ABLIM1, AMBRA1, MPP3, DMRTC2, ALS2, SLC22A4, CCPG1, SUN1, ETV4, ERC1, PHLDB1, CAMKK2, SNRK, PPP6R2, SRRT, ACOT2, CDH15, LCAT, CYP4F12, PCDHGB6, GPR63, SLC1A6, RBM39,
SPRY3, CPSF7, SYNDIG1, P2RY13, PPFIA1, HELZ, RRP1B, TAS2R14, PAXBP1, E2F7, PCP2, PBX2, SLC20A2, GNG13, MRPL17, CALB2, FOXD3, SNRNP200, PPDPF, APEX2, MTCL1, PAX2, ANKLE2, FAM117A, SEPTIN2,
GPR33, CCL3L3, KATNB1, DNAL4, THOC2, WIZ, CARD6, FOXN4, TNC, CYTH3, PIK3R3, NMNAT2, ITPRIPL2, SOX14, XKR5, TRPC3, ITGB1BP1, PLA2G5, MIA3, TAS1R2, MLPH, RELN, SSH2, ASRGL1, PLEKHD1,
PDE5A, EFHB, PCSK6, SLC66A2, CRTAM, RALY, TMEM109, SP6, TSPAN11, TIMP4, ZNF846, MTSS1, BOC, XKR7, DELE1, SLC36A3, SPATA46, APPL2, CDC42BPA, PTGIR, NEUROD2, DVL3, GAREM2, GSKIP, POP4,
MPEG1, PEPD, CTDSP1, SMC6, TMEM151B, MSANTD4, PAPPA2, DUSP10, DAO, CORO2B, CDC42EP4, SMARCD1, POU2F1, ANKDD1B, CEP76, HIPK2, PLXDC1, PCBP4, SFXN5, INPP4A, ACSBG1, SLC6A17, METRN, PON3, EEF1AKMT1,
SLC4A4, SH2D4B, ZNF641, CDIN1, BDKRB1, EPB41L1, KNDC1, POU2AF2, PEX13, CBLN1, TOLLIP, CDH18, CERK, PHF10, VGLL3, PTPN9, SLC35C1, JRKL, THAP12, CD200R1L, CDK16, ZNF473, PTPRZ1, TMEM108, COA4,
ATXN7, FKRP, SH3GL2, GDF10, ROR2, NABP2, CRTC1, CDH22, SCNN1A, GJA5, IGF2BP2, PI16, RASA3, OPN3, CYB561A3, RAB43, LGI4, CTBP2, LIMD2, HEPACAM, ZNF322, CMKLR1, STRN3, EMC7, B3GNT5,
MTG2, PRM3, TKT, LHPP, CATSPER1, CLCN1, CNR1, HOPX, TEX261, ZHX2, CRHR1, RDH11, PTCHD4, VPS13B, HPS4, PLCB4, KHNYN, CASQ2, PAQR6, MAST1, PRKG1, RPRD1B, SYT12, SYVN1, ZNF317,
ARAP1, PRPF38B, BCL6, B3GALNT2, ARHGAP5, GABRA6, PTPRM, GOLGA1, WIPI1, CKAP4, BLK, PALM, PRRG1, PCDHAC2, AGBL5, FAM3B, NOB1, CEP72, FOXP4, ESAM, ZDHHC14, TNFRSF13B, NPPC, HBEGF, ARHGEF37,
MRPS25, SPATC1, MNT, PCDHGB1, CEP126, LHX1, VPS37D, CALHM2, PDP2, GOLGA7B, MICALL1, HEYL, TMEM120A, HTR5A, DIPK2A, TMEM266, GDPD1, C1orf21, ENDOV, RCOR2, RTEL1, WASF3, PTAR1, ZIC1, CNKSR1,
ARHGAP31, DGKZ, LMNB2, ARRB1, ABL1, SVEP1, VPS36, IMPDH1, SPMIP5, MYBPC1, ADAM11, DHTKD1, KIT, FAM91A1, ARHGAP26, THRAP3, SOX30, CCR8, TEP1, FSHR, PUM2, SMARCC2, TTC28, KCNIP4, TRMO,
TAFA3, TAX1BP3, LRIG1, TERT, MOCOS, THEM4, LRRC18, DZIP3, CABLES1, GSAP, TM6SF1, HDAC8, PRCC, RTL4, PKP3, CHST4, DAP, POU4F2, CYP4A22, BCAR1, SCNM1, LEMD2, EXOC3L2, PRKX, CABP5,
ACR, RFX4, HOMER3, LDLRAD3, LGR4, MAP7D1, TSLIG3A, TUBGCP4, SDC3, SLC41A3, PCDHGA9, PSD2, KITLG, UGGT1, PHC2, ZNF445, TSPAN2, ZP1, XAB2, DAB1, GPR132, NUP153, ABCG1, C8orf76, BNIP5,
KCNK4, RHOD, MLEC, GOPC, RAB10, SNRNP40, HCFC1R1, CCND1, AFF1, NAT8B, ALOX5AP, CCDC63, FAM107B, KLHL3, LY6D, RIMS3, TGIF2, PLA2G7, MRTFB, SPSB1, STYK1, STAG1, KIF13B, LPAR4, OTUD7B,
HIF3A, ZDHHC6, SPATA22, FOSL1, SRI, SGCG, NR1I2, SLC25A53, KDM5C, FGD3, STRIP2, WWC2, FZD7, CDK5RAP2, STK36, TBCCD1, GAL3ST3, ATP1B2, EPN3, UCMA, CBLL1, SNAPC4, EDNRB, KCTD12, SERPINA5,
NYAP2, JPH4, IWS1, PLA2G4E, ALPK2, ARFRP1, P2RX4, NCOA1, POLR3K, NLRP10, RLIG1, KANK2, MPIG6B, OLR1, FIZ1, SAMD14, PLEKHO2, MEGF11, DPP6, PSIP1, MALT1, XKR8, STOM, HSD11B1, TTLL4,
SAXO5, LXN, NWD1, EN2, KIF13A, DEGS1, PCDHGA1, GLDC, MYL1, BRD9, COX6B2, LPAR2, ATP4B, ARMH4, CDCA5, SON, SVIL, DCTN1, CCNK, CHGB, C12orf42, SHISA2, CNTN6, RBFA, STK35,
FOXK2, STK11, PPP1R17, RMDN3, LGR6, PROK2, KRT84, ZC3H4, STAC, PPP6R1, PAG1, ZER1, HBP1, DTX1, RSBN1, COX11, CNOT4, LRCH4, KRT39, BMPR1A, RBM8A, RUBCN, E2F3, HYLS1, PDHX,
RGMA, RO60, APH1B, ATL2, MYADML2, KLF3, PDCL, HORMAD2, UPK1A, EPHA2, RBL2, CUL3, COL27A1, GPR39, SLC12A3, RHOT1, PTGIS, DEPDC5, ABRAXAS1, SLC6A1, VWA5B1, CNIH4, ZCCHC8, SLC25A18, PTPRC,
MRPL49, CAMK2B, TREML1, HPCAL1, SMC1B, ZNF608, DNMT1, NT5M, QRFP, RAPGEFL1, DOCK9, TMEM234, TBC1D7, TRIOBP, MCC, RPSA, KRT27, ZNF319, RGS8, ETS1, KRT4, EVA1C, CBFA2T3, HES3, LRRFIP1,
PAX6, PCDHGB2, CASP16P, GLTPD2, MROH9, CASR, GALE, TAF12, ARHGAP21, RCAN3, PITPNM3, ATP6V0D2, SEBOX, PLA2G2D, NKAIN4, MLLT6, SLC1A3, LMX1A, TXLNB, TPCN1, IRF5, ITPRIP, PREX2, WDR82, ROMO1,
ANKS1A, SLC9B2, HTRA1, ZNF354C, DUS3L, PLCB3, BRF1, MON1B, DHRS4, DUSP9, ATF5, PCDHGB7, YKT6, WDR76, MZT1, BPIFA2, TRPC7, HIC1, CHST14, F9, TBX3, NXPH3, IZUMO1R, KCNN3, SYNE2,
APOL2, PRRG2, GIPC2, POLE4, CPN2, YPEL2, HERC3, CD248, TMEM47, OR1N2, UNC119B, MAPKAPK2, SACK1A, GRIA4, TLX3, GLDN, SRRM4, WASF2, TESC, SRL, CREG1, TIE1, RNF112, HNRNPU, ANK1,
INCENP, KMT2C, CAPN15, CXCL14, ST6GALNAC4, AQP4, GPR37L1, RAB4A, THOC7, SCRN1, BOLA3, C1orf116, KCTD2, ANK3, DIPK1B, KCNK13, CIMIP4, UBTD1, INSM2, SSC5D, TOMM40L, SESTD1, TRPT1, CPM, SERINC2,
DYNLRB2, GPR142, GTF3C4, POU3F4, MLLT1, CHML, MRC2, PDCD10, FAR2, PPM1D, STX1B, TEX2, APOOL, MYF6, CORIN, KRT40, ACAT1, IER3IP1, GABPB2, TBX19, C14orf39, PCCB, TOB1, INSIG2, CHRND,
RETREG3, ANKRD42, SHISA6, DESI1, NTN1, LKAAEAR1, CLDN18, SNED1, ERRFI1, PRSS33, VIM, KHSRP, A2M, FAM78B, LRP8, KLHL30, TP53I11, ZDHHC18, RAB3D, FGF1, MED22, COL13A1, RPS6KB2, SOAT1, OR1M1,
CGRRF1, PIP5K1C, DHDH, CCDC137, RXYLT1, SLC35D1, ST8SIA5, XRCC1, MAMDC2, TFAP2A, CACTIN, TKFC, COQ10A, CIZ1, MFAP3L, AP1AR, PC, FXN, TMEM37, SOBP, PIWIL4, THSD7A, INTS11, LCP1, PHF8,
CFAP184, RHOBTB3, RGS3, DDX31, MREG, ZFPM2, SH3BP1, ORAI3, ZWILCH, PLXNB2, MEX3A, FOXC1, ARHGEF19, FDXR, EFR3A, HK2, PPP1R16B, FANCG, UBTF, GOLPH3, SPECC1, UBE2L3, KIF3B, RAMP2, HCN4,
TMEM59L, ACOX2, PCDHGB5, ZC3H12A, GARIN1B, ACER1, ARL13A, LAMTOR1, USPL1, TMEM100, SLC25A42, CYBB, LYAR, LINGO3, MPV17L2, PFKFB4, ASB2, LRIF1, YIF1B, CCDC28B, SFTPA1, DNASE2B, STRC, CCDC14, KCNA6,
SNX17, RHBDL3, KDM7A, CACFD1, FCMR, ACKR5, IL13, OR4D6, KYNU, C8A, SDF2L1, SPAM1, GMEB1, PKLR, NOTCH1, LPP, MAZ, SAT1, COTL1, MAPK8IP1, NCK1, FAAP20, SLCO4A1, COX4I2, TRIR,
RNH1, PCNX4, IRGM, PES1, HOXA7, EBF1, USP24, GLI1, LAPTM4B, PLEKHO1, MYORG, OSR1, HAUS5, ZNF316, MRPL9, BIRC2, VPS26B, C8B, PDE9A, GDF2, RBBP4, SUV39H2

Low expression (388):
UTP4 SLAMF1 GPR55 CENPM CHSY3 CA3 CNTN5 NR2E1 FOSL2 EDN2 PRPS1L1 ABCB7 EHF AMHR2 LMLN HOXC6 VAMP5 GMPR IFT74 TAC3 ZNF250 TSHR SENP7 TMTC4 ALK
TAPBPL FCHO2 RALBP1 PDGFD SINHCAF LMAN1L GK2 MINDY4 DKK3 SELP LRATD2 NETO1 MBD3L1 C1S PNLIP NKAPD1 PDE1A NECAB2 DRD2 FHL5 CERS5 CER1 PTGS1 GABRA2 ZNF394
TNFRSF14 P2RY12 CHRNA2 TRAK2 TSEN34 LMNA PDLIM5 BRINP3 MAP1S SRD5A1 PLEKHA3 FCGR2B MAK HTATIP2 OR4K5 KCTD4 MAP3K10 TMC6 TLR2 MAGT1 NFKB2 KCNJ2 SPACA3 RNASE9 STX1A
ZNF2 MEOX2 FZD6 CDKN2C GC SNAPC1 STARD3NL BPIFB3 KCNB2 ESR1 MTNAP1 SMURF1 GALNTL6 CNGA4 FGF4 HESX1 WDR6 RCN1 EFNA4 TRIM63 LENG9 AVPR1A IRF8 PAMR1 FAM171B
TCF21 MOB1A OPRM1 TCTN3 CAPZA3 SPCS2 RXFP3 RPL27A GATA1 CDK9 VPS35 SOX17 CARTPT MOSPD3 ZFP64 TMEM17 CENPB BMP10 XPNPEP2 TTC14 S100A10 IL36R CEACAM20 SNAPC2 ACP6
LPL RABIF CFAP20DC GPER1 TRERF1 SPAG11B SEMA3C KCNIP2 AFAP1L1 PPIA PGRMC1 DCLRE1C SEC61B KEAP1 SLC5A12 CLEC10A ATF7 CAPN6 FSTL5 DNAJB9 PTPRH FAM228A SLC6A7 DOCK7 CNN2
MYOT PRPF3 CERS4 CHRNA7 TOX3 ACRBP DYNLL1 MAN2B1 DCC ANGPTL7 LY6H SLC17A8 MSL3 GPRASP3 CRYGD ADSS2 TRIM21 RPS16 FOXA1 AP2A2 SNCAIP ANKRD11 ZBTB1 APOA1 NTPCR
CPXM1 YARS2 SLC22A17 GDPD3 PNMT ANKRD10 BNIP3L ALDH1B1 NOD1 CD80 NUP58 GALNS SLF1 USP11 F2RL2 CAV3 RMDN1 BDNF COX19 RHAG RPL8 MEIG1 MKRN2OS PTP4A3 PPIH
PYGL CNIH3 TP53BP1 RPS23 ANKRD49 SAXO1 MAP6D1 EGLN3 GPX3 RXFP1 DCP1B DMTN MATK FZD2 ZNF804B FOXA3 PTPRN SLFN5 ANGPTL4 IDH1 SSR2 ANGPTL3 SLC16A5 CACNA2D1 MSLN
BPIFB6 KLHL21 COL24A1 ABCD1 SHOC2 SNCA NRP1 ZSCAN21 WDR45 CERS3 ARF5 ERLIN1 DDHD1 IGDCC3 PLD3 TNFAIP6 CFAP36 CCNC DEDD OSCP1 NRG4 HMGB4 PRMT1 CYP4F22 PPP1R1A
SSBP4 ENC1 OBI1 NTSR2 IPO4 ENTPD1 TMEM179 FAM3C PTBP1 NUP205 CBX5 CPNE6 CACNA1H PPP6C HDGFL2 CHUK CPNE4 NEIL2 FGF16 CHIC2 MEST FZD10 PAM AMOTL1 NLRP9
DNAJC13 ZNF689 BATF3 WDR12 NME5 STX17 STARD4 EXOSC5 CACNA1B TGFB1I1 FLOT2 RAPSN HSPH1 THBS3 EIF3D SERTAD4 ADH5 REG4 BTRC HAP1 RAC3 CDC25C THAP4 ZNF773 TRA2B
C18ORF21 PDLIM7 MYCBP2 MB CYP7A1 UCHL1 MCUB HS6ST3 IL17D TP53 OLFM2 IFRD2 WDR11 ICA1L TMEM150A HP1BP3 CHAF1B CD200 VN1R4 SDF4 GJB4 PRELID1 ADRB1 RALYL C19orf53
SNTG1 DRD5 DAPK1 HOXA2 GLIS1 DBN1 CISH SWI5 TACR3 CTSS UBE2N MVK MTFP1 GRN RPF2 STAU2 TCEAL6 STRA13 HELT RNPEP SFT2D1 PNMA5 EVL PPP2CB STX16
RPL7A ZMYND15 KCNG2 HACD2 GALR1 SPATA7 UGDH COPS6 FANCL RSAD1 PMS1 AGR2 NT5DC1 LCT SLC35F5 KCNT2 DPYSL2 SLC7A7 STXBP6 ZFYVE21 SUPT6H TRIM2 RGS11 DSG4 CD163
SMARCA5 ALG5 RDX ARNT2 LGALS12 TLX2 SLC33A2 LRRC7 FFAR3 TRPC4 MMACHC RPS6KA4 CRTAC1
